Phenotype: Thrombocytopenia
Organism: Homo sapiens
Source: Human Phenotype Ontology gene annotations (part 2 of 2)
A reduction in the number of circulating thrombocytes.
Identifier: HP:0001873
Synonyms: Low platelet count
Parent terms: is a Abnormal platelet count
Child terms with annotated genes: Congenital thrombocytopenia (7); Autoimmune thrombocytopenia (45); Neonatal alloimmune thrombocytopenia (15); Intermittent thrombocytopenia (5); Amegakaryocytic thrombocytopenia (6); Macrothrombocytopenia (19)

Genes with this phenotype in their diseases, continued:
- NBN: Nijmegen breakage syndrome (ORPHA:647, very frequent); Nijmegen breakage syndrome (OMIM:251260)
- NFKB1: immunodeficiency, common variable, 12 (OMIM:616576, 3/20)
- NHEJ1: Cernunnos-XLF deficiency (ORPHA:169079, frequent); Cernunnos-XLF deficiency (OMIM:611291, 6/7)
- NHP2: dyskeratosis congenita, autosomal recessive 1 (OMIM:224230); dyskeratosis congenita, autosomal recessive 2 (OMIM:613987, 1/2); Dyskeratosis congenita (ORPHA:1775, very frequent)
- NIPBL: Cornelia de Lange syndrome 1 (OMIM:122470)
- NLRC4: periodic fever-infantile enterocolitis-autoinflammatory syndrome (OMIM:616050, 1/1)
- NOP10: dyskeratosis congenita, autosomal recessive 1 (OMIM:224230); Dyskeratosis congenita (ORPHA:1775, very frequent)
- NOTCH1: Adams-Oliver syndrome (ORPHA:974, occasional)
- NPM1: Acute promyelocytic leukemia (ORPHA:520, frequent); Dyskeratosis congenita (ORPHA:1775, very frequent)
- NRAS: Langerhans cell histiocytosis (ORPHA:389, occasional)
- NUMA1: Acute promyelocytic leukemia (ORPHA:520, frequent)
- OCLN: pseudo-TORCH syndrome 1 (OMIM:251290)
- OCRL (OCRL inositol polyphosphate-5-phosphatase): Oculocerebrorenal syndrome of Lowe (ORPHA:534, frequent)
- OSTM1: autosomal recessive osteopetrosis 5 (OMIM:259720, 3/4)
- OTUD5: multiple congenital anomalies-neurodevelopmental syndrome, X-linked (OMIM:301056, 2/10)
- OTULIN: autoinflammation, panniculitis, and dermatosis syndrome, autosomal dominant (OMIM:621030, 1/1)
- PALB2: Fanconi anemia (ORPHA:84, very frequent)
- PARN: Hoyeraal-Hreidarsson syndrome (ORPHA:3322, very frequent); Dyskeratosis congenita (ORPHA:1775, very frequent)
- PCCA: propionic acidemia (OMIM:606054)
- PCCB: propionic acidemia (OMIM:606054)
- PDCD1: Systemic lupus erythematosus (ORPHA:536, occasional)
- PEPD: prolidase deficiency (OMIM:170100, 3/4)
- PHGDH: PHGDH deficiency (OMIM:601815)
- PHOX2B: Neuroblastoma (ORPHA:635, frequent)
- PIGA: NEURODEVELOPMENTAL DISORDER WITH EPILEPSY AND HEMOCHROMATOSIS (OMIM:301072, 1/6); Paroxysmal nocturnal hemoglobinuria (ORPHA:447, occasional); multiple congenital anomalies-hypotonia-seizures syndrome 2 (OMIM:300868, 1/1)
- PIK3CG (phosphatidylinositol-4,5-bisphosphate 3-kinase catalytic subunit gamma): immunodeficiency 97 with autoinflammation (OMIM:619802, 2/2)
- PKHD1: Autosomal recessive polycystic kidney disease (ORPHA:731, occasional)
- PLAU: Quebec platelet disorder (OMIM:601709)
- PLD4: Systemic Lupus Erythematosus 18 (OMIM:621369, 2/2)
- PLEKHM1: Intermediate osteopetrosis (ORPHA:210110)
- PML (PML nuclear body scaffold): Acute promyelocytic leukemia (ORPHA:520, frequent)
- POLRMT: combined oxidative phosphorylation deficiency 55 (OMIM:619743, 1/8)
- POMP: proteasome-associated autoinflammatory syndrome 2 (OMIM:618048, 2/2)
- POT1 (protection of telomeres 1): pulmonary fibrosis and/or bone marrow failure syndrome, telomere-related, 8 (OMIM:620367, 2/2)
- PPIL1: pontocerebellar hypoplasia, type 14 (OMIM:619301, 2/9)
- PRDX1: methylmalonic aciduria and homocystinuria type cblC (OMIM:277400)
- PRF1 (perforin 1): familial hemophagocytic lymphohistiocytosis 2 (OMIM:603553, 88/88); Familial hemophagocytic lymphohistiocytosis (ORPHA:540, very frequent); Idiopathic aplastic anemia (ORPHA:88, occasional)
- PRIM1: primordial dwarfism-immunodeficiency-lipodystrophy syndrome (OMIM:620005, 4/5)
- PRKACG: platelet-type bleeding disorder 19 (OMIM:616176, 2/2)
- PRKAR1A: Acute promyelocytic leukemia (ORPHA:520, frequent)
- PSAP: Gaucher disease due to saposin C deficiency (OMIM:610539, 2/2); Atypical Gaucher disease due to saposin C deficiency (ORPHA:309252, frequent)
- PSMB4 (proteasome 20S subunit beta 4): proteasome-associated autoinflammatory syndrome 3 (OMIM:617591)
- PSMB8: proteasome-associated autoinflammatory syndrome 1 (OMIM:256040, 1/9)
- PTCRA: immunodeficiency 126, susceptibility to (OMIM:620931, 2/2)
- PTPN22: Systemic lupus erythematosus (ORPHA:536, occasional)
- PTPRJ: thrombocytopenia 10 (OMIM:620484, 2/2)
- PXK: Systemic lupus erythematosus (ORPHA:536, occasional)
- RAD51: Fanconi anemia (ORPHA:84, very frequent)
- RAD51C: Fanconi anemia (ORPHA:84, very frequent)
- RAG1: Omenn syndrome (OMIM:603554); T-B-NK+  severe combined immunodeficiency due to complete RAG1/2 deficiency (ORPHA:331206, occasional)
- RAG2: Omenn syndrome (OMIM:603554); T-B-NK+  severe combined immunodeficiency due to complete RAG1/2 deficiency (ORPHA:331206, occasional)
- RAP1B: thrombocytopenia 11 with multiple congenital anomalies and dysmorphic facies (OMIM:620654, 5/5)
- RARA: Acute promyelocytic leukemia (ORPHA:520, frequent)
- RBM8A: Thrombocytopenia-absent radius syndrome (ORPHA:3320, very frequent); thrombocytopenia-absent radius syndrome (OMIM:274000, 78/82)
- RBPJ: Adams-Oliver syndrome (ORPHA:974, occasional)
- RBSN: congenital myelofibrosis with anemia, neutropenia, developmental delay, and ocular abnormalities (OMIM:620939, 2/3)
- RC3H1: hemophagocytic lymphohistiocytosis, familial, 6 (OMIM:618998, 1/1)
- RECQL: RECON progeroid syndrome (OMIM:620370, 1/3)
- RFWD3 (ring finger and WD repeat domain 3): Fanconi anemia (ORPHA:84, very frequent)
- RNASEH2A: Aicardi-Goutieres syndrome 4 (OMIM:610333)
- RNASEH2C: Aicardi-Goutieres syndrome 3 (OMIM:610329)
- RPL11: Diamond-Blackfan anemia (ORPHA:124, very rare)
- RPL15 (ribosomal protein L15): Diamond-Blackfan anemia (ORPHA:124, very rare)
- RPL17: Diamond-Blackfan anemia 22 (OMIM:621262, 3/10)
- RPL18: Diamond-Blackfan anemia (ORPHA:124, very rare)
- RPL26: Diamond-Blackfan anemia (ORPHA:124, very rare)
- RPL27: Diamond-Blackfan anemia (ORPHA:124, very rare)
- RPL31: Diamond-Blackfan anemia (ORPHA:124, very rare)
- RPL35: Diamond-Blackfan anemia (ORPHA:124, very rare)
- RPL35A: Diamond-Blackfan anemia (ORPHA:124, very rare)
- RPL5: Diamond-Blackfan anemia (ORPHA:124, very rare)
- RPL8: Diamond-Blackfan anemia (ORPHA:124, very rare)
- RPL9: Diamond-Blackfan anemia (ORPHA:124, very rare)
- RPS10 (ribosomal protein S10): Diamond-Blackfan anemia (ORPHA:124, very rare)
- RPS15A: Diamond-Blackfan anemia (ORPHA:124, very rare)
- RPS17: Diamond-Blackfan anemia (ORPHA:124, very rare)
- RPS19: Diamond-Blackfan anemia (ORPHA:124, very rare); Diamond-Blackfan anemia 1 (OMIM:105650, 12/38)
- RPS20 (ribosomal protein S20): Diamond-Blackfan anemia (ORPHA:124, very rare)
- RPS24: Diamond-Blackfan anemia (ORPHA:124, very rare)
- RPS26: Diamond-Blackfan anemia (ORPHA:124, very rare)
- RPS27: Diamond-Blackfan anemia (ORPHA:124, very rare)
- RPS28: Diamond-Blackfan anemia (ORPHA:124, very rare)
- RPS29: Diamond-Blackfan anemia (ORPHA:124, very rare)
- RPS7: Diamond-Blackfan anemia (ORPHA:124, very rare)
- RRAS2: noonan syndrome 12 (OMIM:618624, 1/9)
- RREB1: 22q11.2 deletion syndrome (ORPHA:567, occasional)
- RRP12: Idiopathic Basal Ganglia Calcification 11 (OMIM:621452, 1/5)
- RTEL1: Hoyeraal-Hreidarsson syndrome (ORPHA:3322, very frequent); Dyskeratosis congenita (ORPHA:1775, very frequent)
- RUNX1: hereditary thrombocytopenia and hematological cancer predisposition syndrome associated with RUNX1 (OMIM:601399, 1/1); Chronic myeloid leukemia (ORPHA:521, frequent); Aggressive systemic mastocytosis (ORPHA:98850, occasional)
- RYR1: Exercise-induced malignant hyperthermia (ORPHA:466650, very rare)
- SALL4: IVIC syndrome (OMIM:147750, 13/21); IVIC syndrome (ORPHA:2307, occasional)
- SAMD9: MIRAGE syndrome (OMIM:617053, 11/11); monosomy 7 myelodysplasia and leukemia syndrome 2 (OMIM:619041)
- SAMD9L: ataxia-pancytopenia syndrome (OMIM:159550); Monosomy 7 Myelodysplasia and Leukemia Syndrome 1 (OMIM:252270)
- SAMHD1 (SAM and HD domain containing deoxynucleoside triphosphate triphosphohydrolase 1): Aicardi-Goutieres syndrome 5 (OMIM:612952)
- SARS2: hyperuricemia-pulmonary hypertension-renal failure-alkalosis syndrome (OMIM:613845)
- SAT1: Pediatric systemic lupus erythematosus (ORPHA:93552, frequent)
- SBDS: Shwachman-Diamond syndrome 1 (OMIM:260400); Shwachman-Diamond syndrome (ORPHA:811, frequent); Idiopathic aplastic anemia (ORPHA:88, occasional)
- SC5D: Lathosterolosis (ORPHA:46059, frequent)
- SCARB2 (scavenger receptor class B member 2): action myoclonus-renal failure syndrome (OMIM:254900, 1/2); Gaucher disease type 1 (ORPHA:77259, frequent)
- SEC24C: 22q11.2 deletion syndrome (ORPHA:567, occasional)
- SEC61A1: severe congenital neutropenia 11 (OMIM:620674, 1/1)
- SF3B1: Acquired idiopathic sideroblastic anemia (ORPHA:75564, occasional)
- SH2D1A: X-linked lymphoproliferative disease due to SH2D1A deficiency (OMIM:308240)
- SLC19A1: immunodeficiency 114 (OMIM:620603, 2/2)
- SLC19A2: Thiamine-responsive megaloblastic anemia syndrome (ORPHA:49827, frequent); thiamine-responsive megaloblastic anemia syndrome (OMIM:249270)
- SLC35A1 (solute carrier family 35 member A1): SLC35A1-congenital disorder of glycosylation (OMIM:603585); SLC35A1-CDG (ORPHA:238459, very frequent)
- SLC37A4 (solute carrier family 37 member 4): congenital disorder of glycosylation, type IIw (OMIM:619525, 1/1)
- SLC39A7: agammaglobulinemia 9, autosomal recessive (OMIM:619693, 2/6)
- SLC46A1: hereditary folate malabsorption (OMIM:229050); Hereditary folate malabsorption (ORPHA:90045, occasional)
- SLC7A7: Lysinuric protein intolerance (ORPHA:470, frequent); lysinuric protein intolerance (OMIM:222700)
- SLF2 (SMC5/6 complex localization factor 2): Atelis syndrome 1 (OMIM:620184, 1/7)
- SLFN14: platelet-type bleeding disorder 20 (OMIM:616913, 8/8)
- SLX4: Fanconi anemia (ORPHA:84, very frequent)
- SMARCAL1: Schimke immuno-osseous dysplasia (ORPHA:1830, occasional); Schimke immuno-osseous dysplasia (OMIM:242900, 1/2)
- SMARCD2: specific granule deficiency 2 (OMIM:617475, 1/4)
- SMC5: Atelis syndrome 2 (OMIM:620185, 1/4)
- SMPD1: Chronic neurovisceral acid sphingomyelinase deficiency (ORPHA:618891, frequent); Chronic visceral acid sphingomyelinase deficiency (ORPHA:77293, frequent); Niemann-Pick disease type B (OMIM:607616, 8/15)
- SNX10 (sorting nexin 10): autosomal recessive osteopetrosis 8 (OMIM:615085, 2/6)
- SOS1: Noonan syndrome 4 (OMIM:610733, 2/13)
- SP110: Hepatic veno-occlusive disease-immunodeficiency syndrome (ORPHA:79124, occasional)
- SPOUT1: neurodevelopmental disorder with poor growth, seizures, and brain abnormalities (OMIM:621154, 1/1)
- SPP1: Systemic lupus erythematosus (ORPHA:536, occasional); Pediatric systemic lupus erythematosus (ORPHA:93552, frequent)
- SRC: thrombocytopenia 6 (OMIM:616937)
- SRP54 (signal recognition particle 54): Shwachman-Diamond syndrome 1 (OMIM:260400)
- SRP68 (signal recognition particle 68): neutropenia, severe congenital, 10, autosomal recessive (OMIM:620534, 1/1)
- SRSF2: Aggressive systemic mastocytosis (ORPHA:98850, occasional); Systemic mastocytosis with associated hematologic neoplasm (ORPHA:98849, frequent)
- STAT1 (signal transducer and activator of transcription 1): STAT1-related autoimmune enteropathy and endocrinopathy-susceptibility to chronic infections syndrome (ORPHA:391487, occasional)
- STAT3: Acute promyelocytic leukemia (ORPHA:520, frequent)
- STAT4: Systemic lupus erythematosus (ORPHA:536, occasional); Pediatric systemic lupus erythematosus (ORPHA:93552, frequent)
- STAT5B (signal transducer and activator of transcription 5B): Acute promyelocytic leukemia (ORPHA:520, frequent)
- STIM1: Stormorken syndrome (OMIM:185070, 5/6)
- STOX1: Preeclampsia (ORPHA:275555, very rare)
- STT3B: STT3B-congenital disorder of glycosylation (OMIM:615597, 1/1); STT3B-CDG (ORPHA:370924, frequent)
- STX11: familial hemophagocytic lymphohistiocytosis 4 (OMIM:603552, 6/7); Familial hemophagocytic lymphohistiocytosis (ORPHA:540, very frequent)
- STXBP2: Familial hemophagocytic lymphohistiocytosis (ORPHA:540, very frequent); familial hemophagocytic lymphohistiocytosis 5 (OMIM:613101, 1/1)
- SUPT7L: FISCHER-ZIRNSAK PROGEROID SYNDROME (OMIM:621130, 1/1)
- TALDO1: Transaldolase deficiency (ORPHA:101028, very frequent); transaldolase deficiency (OMIM:606003)
- TBL1XR1: Acute promyelocytic leukemia (ORPHA:520, frequent)
- TBX1: 22q11.2 deletion syndrome (ORPHA:567, occasional); DiGeorge syndrome (OMIM:188400, 22/78)
- TBXAS1 (thromboxane A synthase 1): ghosal hematodiaphyseal dysplasia (OMIM:231095, 7/11)
- TCIRG1: autosomal recessive osteopetrosis 1 (OMIM:259700, 2/5); Intermediate osteopetrosis (ORPHA:210110)
- TCN2: Transcobalamin II deficiency (ORPHA:859, frequent)
- TERC: Idiopathic aplastic anemia (ORPHA:88, occasional); Hoyeraal-Hreidarsson syndrome (ORPHA:3322, very frequent); dyskeratosis congenita, autosomal dominant 1 (OMIM:127550, 7/12); 1 more
- TERT (telomerase reverse transcriptase): dyskeratosis congenita, autosomal dominant 2 (OMIM:613989, 2/6); Idiopathic aplastic anemia (ORPHA:88, occasional); Hoyeraal-Hreidarsson syndrome (ORPHA:3322, very frequent); 2 more
- TET2 (tet methylcytosine dioxygenase 2): Acquired idiopathic sideroblastic anemia (ORPHA:75564, occasional); Aggressive systemic mastocytosis (ORPHA:98850, occasional); Systemic mastocytosis with associated hematologic neoplasm (ORPHA:98849, frequent); 2 more
- THBD: atypical hemolytic-uremic syndrome with thrombomodulin anomaly (OMIM:612926)
- THPO: thrombocytopenia 9 (OMIM:620478, 10/10); congenital amegakaryocytic thrombocytopenia 2 (OMIM:620481, 7/7)
- TINF2: dyskeratosis congenita, autosomal dominant 3 (OMIM:613990, 11/14); Hoyeraal-Hreidarsson syndrome (ORPHA:3322, very frequent); dyskeratosis congenita, autosomal dominant 1 (OMIM:127550, 7/12); 1 more
- TLR7: systemic lupus erythematosus 17 (OMIM:301080, 1/3); Systemic lupus erythematosus (ORPHA:536, occasional)
- TLR8: immunodeficiency 98 with autoinflammation, X-linked (OMIM:301078, 5/6)
- TMEM165: TMEM165-congenital disorder of glycosylation (OMIM:614727, 3/4)
- TMEM63B: developmental and epileptic encephalopathy 118 (OMIM:621250, 1/1)
- TNFAIP3: Systemic lupus erythematosus (ORPHA:536, occasional); autoinflammatory syndrome, familial, Behcet-like 1 (OMIM:616744, 1/11)
- TNFSF11: autosomal recessive osteopetrosis 2 (OMIM:259710)
- TNFSF4: Systemic lupus erythematosus (ORPHA:536, occasional)
- TNIP1: Systemic lupus erythematosus (ORPHA:536, occasional)
- TPM4: bleeding disorder, platelet-type, 25 (OMIM:620486, 4/8); Autosomal dominant macrothrombocytopenia (ORPHA:140957, very frequent)
- TREX1: Aicardi-Goutieres syndrome 1 (OMIM:225750, 12/17); Systemic lupus erythematosus (ORPHA:536, occasional); systemic lupus erythematosus (OMIM:152700)
- TRPM7: Autosomal dominant macrothrombocytopenia (ORPHA:140957, very frequent)
- TSR2: Diamond-Blackfan anemia (ORPHA:124, very rare)
- TUBA8: Autosomal dominant macrothrombocytopenia (ORPHA:140957, very frequent)
- TUBB1: Autosomal dominant macrothrombocytopenia (ORPHA:140957, very frequent)
- TYMS: Dyskeratosis congenita (ORPHA:1775, very frequent)
- UBA1: VEXAS syndrome (OMIM:301054)
- UBE2L3: Systemic lupus erythematosus (ORPHA:536, occasional)
- UBE2T: Fanconi anemia (ORPHA:84, very frequent); Fanconi anemia complementation group T (OMIM:616435, 2/2)
- UFD1: 22q11.2 deletion syndrome (ORPHA:567, occasional)
- UNC13D: Familial hemophagocytic lymphohistiocytosis (ORPHA:540, very frequent)
- UQCRFS1 (ubiquinol-cytochrome c reductase, Rieske iron-sulfur polypeptide 1): mitochondrial complex III deficiency, nuclear type 10 (OMIM:618775, 2/2)
- UROS (uroporphyrinogen III synthase): congenital erythropoietic porphyria (OMIM:263700, 1/2); Congenital erythropoietic porphyria (ORPHA:79277, occasional)
- USB1: Dyskeratosis congenita (ORPHA:1775, very frequent)
- USP18: pseudo-TORCH syndrome 2 (OMIM:617397, 3/5)
- VPS33A: mucopolysaccharidosis-plus syndrome (OMIM:617303, 16/18); Mucopolysaccharidosis-like syndrome with congenital heart defects and hematopoietic disorders (ORPHA:505248, very frequent)
- VPS33B: arthrogryposis, renal dysfunction, and cholestasis 1 (OMIM:208085, 7/62)
- VPS45: congenital neutropenia-myelofibrosis-nephromegaly syndrome (OMIM:615285, 7/7)
- VWF: von Willebrand disease 2 (OMIM:613554); von Willebrand disease 3 (OMIM:277480)
- WARS2: WARS2-related combined oxidative phosphorylation defect (ORPHA:572798, occasional); neurodevelopmental disorder, mitochondrial, with abnormal movements and lactic acidosis, with or without seizures (OMIM:617710, 1/1)
- WAS: Wiskott-Aldrich syndrome (ORPHA:906, very frequent); Wiskott-Aldrich syndrome (OMIM:301000, 25/25)
- WFS1: Wolfram syndrome 1 (OMIM:222300)
- WIPF1: Wiskott-Aldrich syndrome 2 (OMIM:614493, 1/1)
- WRAP53: Dyskeratosis congenita (ORPHA:1775, very frequent)
- XIAP: X-linked lymphoproliferative disease due to SH2D1A deficiency (OMIM:308240)
- XRCC2: Fanconi anemia (ORPHA:84, very frequent)
- ZBTB16: Acute promyelocytic leukemia (ORPHA:520, frequent)
- ZFPM2: diaphragmatic hernia 3 (OMIM:610187, 1/1)
- ZNFX1: immunodeficiency 91 and hyperinflammation (OMIM:619644, 2/4)

Genes in whose patients this phenotype was looked for and not seen (5):
- GATA1 : X-linked dyserythropoietic anemia (OMIM:300835, 0/8)
- HPS5 (HPS5 biogenesis of lysosomal organelles complex 2 subunit 2): Hermansky-Pudlak syndrome 5 (OMIM:614074, 0/4)
- JAK2 : polycythemia vera (OMIM:263300, 0/31)
- PLOD3 (procollagen-lysine,2-oxoglutarate 5-dioxygenase 3): bone fragility with contractures, arterial rupture, and deafness (OMIM:612394, 0/1)
- TRNT1 (tRNA nucleotidyl transferase 1): retinitis pigmentosa and erythrocytic microcytosis (OMIM:616959, 0/3)

Further genes annotated to more specific terms (42):
WDR1 KDM6A RFX5 LAT CTNNBL1 RASGRP1 CD81 PNP RFXAP RNASEH2B ARHGEF1 STAT2 ACP5 PRKCD SOCS1 CIITA GALC FAS ABCG5 TPP2 RNU7-1 KMT2D SASH3 IL7R ARPC5
CD109 NFKB2 TOP2B PAN2 ITGA2 BRAF PTPN11 MAGT1 ADA IKZF2 LSM11 TFRC ZAP70 FASLG RFXANK HOXA11 DOCK11
